regulation of compound eye retinal cell programmed cell death (GO:0046669)
Drosophila melanogaster, FlyEnrichr library GO Biological Process 2018

Set type: genes annotated to a Gene Ontology biological process

Genes (18):
- ec (echinus)
- Apc (APC-like)
- Diap1 (Death-associated inhibitor of apoptosis 1)
- spi (spitz)
- Mer (Merlin)
- Cyt-c-d (Cytochrome c distal)
- Galphaq (G protein alpha subunit q)
- Ras85D (Ras oncogene at 85D)
- Strica (Ser/Thr-rich caspase)
- Egfr (Epidermal growth factor receptor)
- norpA (no receptor potential A)
- lz (lozenge)
- Drice (Death related ICE-like caspase)
- Dark (Death-associated APAF1-related killer)
- Dronc (Death regulator Nedd2-like caspase)
- klu (klumpfuss)
- wg (wingless)
- ninaE (neither inactivation nor afterpotential E)
